Organism: Homo sapiens
Source: Enrichr library ENCODE Histone Modifications 2015
Set type: genes marked by a histone modification in a cell type, from ChIP-seq
Resource: http://genome.ucsc.edu/ENCODE/downloads.html

Genes (1999):
A2ML1, AACS, ABCA7, ABCA8, ABCA9, ABCC2, ABCC5, ABCD3, ABCF2, ABCG5, ABHD11, ABHD15, ABHD3, ACAD8, ACADSB, ACKR2, ACO2, ACOX3, ACR, ACSM3, ACTA2, ACTMAP, ACY1, ADAM11, ADAM19,
ADAM20P1, ADAMTS2, ADD3, ADGRD1, ADGRE5, ADM, ADNP2, ADO, ADSS1, ADTRP, AGFG2, AGR2, AGXT2, AK8, AKAP9, AKR1B1, AKR1B15, ALDH1B1, ALDH7A1, ALOX15, AMER2, AMPD3, ANAPC4, ANGPTL3, ANKDD1A,
ANKRD16, ANKRD18DP, ANKRD22, ANKRD29, ANKRD55, ANKS4B, ANO10, ANO6, ANO8, ANXA4, AP1B1, AP2S1, AP3M2, AP3S2, AP4S1, APLN, APLP1, APMAP, APOBEC3H, APOC1, APOC1P1, APOC3, APOD, AQP8, AQR,
ARAP2, ARFIP2, ARGFX, ARGLU1, ARHGAP1, ARHGEF16, ARHGEF17, ARHGEF19, ARHGEF2, ARHGEF38, ARID2, ARID3C, ARID4A, ARID5B, ARL14, ARL14EP, ARL4D, ARMC2, ARMCX4, ARMCX5, ARMCX5-GPRASP2, ARPC5, ARRB2, ARRDC2, ARRDC5,
ARSJ, ASAH2, ASAP2, ASCC2, ASF1B, ASNSD1, ATF6, ATF7IP2, ATG10, ATG13, ATOH8, ATP11AUN, ATP13A1, ATP5IF1, ATP5MF, ATP5MF-PTCD1, ATP5PF, ATP6V0A4, ATP6V0D1, ATP6V1C1, ATP6V1E1, ATXN1L, ATXN8OS, AWAT2, AXIN2,
AZGP1, AZI2, AZIN1, B3GALT1, B3GNT2, B4GALT5, B4GALT7, BAALC-AS2, BABAM1, BARD1, BAZ1A, BAZ2A, BAZ2B, BBS4, BBS9, BCAR1, BCCIP, BCL2, BCL2L14, BCS1L, BEND3, BEX2, BFSP2, BHLHE23, BICD1,
BICDL1, BICDL2, BICRA, BIN1, BLCAP, BLOC1S3, BLVRA, BMF, BNC2, BOC, BPIFA1, BPIFA4P, BRCA2, BRCC3, BSG, BTAF1, BTBD9, BTF3L4, BTF3P11, BTG2, BTNL8, BTRC, BUD23, C15orf61, C16orf89,
C18orf54, C1orf21, C1orf50, C1QTNF5, C2CD5, C3, C4BPA, C4orf36, C5AR1, C6orf147, C6orf58, C7, C8A, C8orf76, C9orf50, CA11, CA13, CA14, CABLES1, CADM4, CALCR, CALCRL, CAMK4, CAMKV, CAND2,
CAPN1, CAPNS1, CARD6, CARHSP1, CATSPERZ, CCDC106, CCDC117, CCDC134, CCDC150, CCDC169, CCDC169-SOHLH2, CCDC175, CCDC180, CCDC24, CCDC40, CCDC6, CCDC88A, CCDC97, CCL14-CCL15, CCL15, CCL3, CCL5, CCNB1IP1, CCNT2, CCR10,
CCT2, CCT8, CD160, CD207, CD247, CD300A, CD300LD-AS1, CD37, CD3E, CD70, CD83, CD84, CD8A, CD99P1, CDADC1, CDC27, CDC37, CDC40, CDC42BPG, CDC42EP2, CDH24, CDHR2, CDK10, CDK12, CDK19,
CDK5RAP1, CDK8, CDKL1, CDKN2AIP, CDYL, CEACAM1, CEBPG, CENPBD1P, CENPW, CEP15, CEP19, CEP78, CEP83, CES1P2, CFAP107, CFAP119, CFAP206, CFAP210, CFAP251, CFAP298, CFAP97D1, CFDP1, CFHR5, CFI, CHCHD6,
CHD1L, CHEK1, CHEK2, CHLSN, CHMP2A, CHMP7, CHPF, CHRAC1, CHRNA3, CHRNB1, CHRNB2, CHRNE, CHST11, CHST15, CHST4, CHST7, CILK1, CIRSR, CIZ1, CKLF, CKLF-CMTM1, CLCA2, CLCNKA, CLCNKB, CLDN10,
CLDN14, CLDN17, CLEC3A, CLEC4C, CLEC4M, CLK4, CLMB, CLN5, CLRN3, CLUHP3, CMC1, CMC4, CMKLR2, CMTM4, CMTM8, CNBD1, CNBD2, CNGB3, CNIH1, CNNM3, CNOT1, CNPY3, CNTNAP1, COBLL1, COG3,
COG7, COMMD5, COPB1, COPE, COPG2, COQ10A, COX7C, CP, CPA6, CPN1, CPNE1, CPNE5, CRACD, CRACR2A, CRAMP1, CRB2, CREB3, CRKL, CRLF2, CRLF3, CRMA, CS, CSF1, CSF2RA, CSF2RB,
CSRNP2, CSRP1, CTNNA3, CTPS2, CTR9, CUL2, CWC15, CXCL2, CYB561D2, CYBC1, CYFIP2, CYP2A6, CYP2F1, CYP4A11, CYP4B1, CYP4F24P, CYP4F8, CYP4Z1, CYP4Z2P, CYP7A1, CYS1, CYTH3, CYTIP, DACH1, DAGLA,
DAZAP2, DBNDD2, DCAF11, DCAF17, DCK, DCLRE1C, DCPS, DCTN3, DDAH2, DDIT3, DDIT4, DDX17, DDX27, DDX4, DDX49, DEDD2, DEFB104A, DEFB104B, DEFB118, DEFB125, DEFB128, DEFB132, DENND1C, DENND5A, DERL1,
DGCR5, DGCR6L, DGKZ, DHDH, DHRS7B, DHRS7C, DHX32, DIPK1B, DIS3, DISP2, DIXDC1, DKKL1, DLEC1, DLEU1, DLGAP1-AS1, DLGAP2, DLK2, DLL3, DLX1, DLX2, DLX6-AS1, DMAC2L, DMAP1, DMBT1, DNAAF3,
DNAH14, DNAJB2, DNAJC18, DNAJC25, DNAJC25-GNG10, DNAJC4, DNAL1, DOC2A, DOLPP1, DPM1, DPP10, DPP9, DPPA3, DPY19L4, DPYD, DRC4, DSE, DSTYK, DTNBP1, DTWD1, DTWD2, DUSP18, DUSP22, DUSP6, DUSP9,
DXO, DYNC2LI1, DYNLT1, DYNLT2B, E2F4, EBI3, ECE1, ECSCR, EEF1A1, EEF1AKMT2, EEF1E1, EEF1E1-BLOC1S5, EEF2K, EEPD1, EFCAB3, EFNA4, EFTUD2, EID2B, EIF1AY, EIF3A, EIF3L, EIF6, ELOVL3, ELP6, EMC10,
EMP3, ENDOG, ENO1-AS1, ENTPD3, EOGT, EOMES, EP300, EPCIP, EPCIP-AS1, EPHX1, EPHX4, EPOP, EPS8L1, ERBB3, ERGIC1, ERGIC2, ERN1, ERP29, ESF1, ESPL1, ESR1, ETFA, ETFBKMT, ETHE1, EVX2,
EWSR1, EXO1, F2R, F2RL2, F5, FAAP100, FABP12, FABP5P3, FADS3, FAHD2A, FAIM, FAM110C, FAM110D, FAM117B, FAM120B, FAM133B, FAM151A, FAM169A, FAM170B, FAM171B, FAM222A, FAM227B, FAM234A, FAM241A, FAM24A,
FAM78A, FAM81B, FAS, FASTKD3, FBN1, FBP2, FBXL8, FBXL9P, FBXO32, FBXO40, FBXO6, FBXW12, FCAR, FCER2, FECH, FEM1A, FERMT2, FGD6, FGF18, FGFR1, FHIP1A, FHIP1B, FHL1, FILIP1L, FITM2,
FKRP, FLCN, FLI1, FLJ25758, FLJ34208, FLJ40194, FLJ44511, FLJ46257, FLJ90757, FLT3LG, FLT4, FMC1, FOLR1, FOLR2, FOSB, FOSL1, FOXJ1, FOXL2, FOXL2NB, FOXN3, FPGS, FPR2, FREM3, FRG1, FTLP10,
FUT3, FXR1, FXYD6, FYCO1, GABPB1, GABPB1-IT1, GABRR3, GADL1, GALNT5, GALNT7, GAPVD1, GARIN5A, GARRE1, GART, GATA3, GATB, GATC, GATD3, GBE1, GCH1, GCNT3, GDE1, GDI2, GDPD4, GEMIN7,
GEMIN8, GGCT, GGN, GIMAP4, GJA8, GJD3, GKN1, GLA, GLB1L3, GLIPR2, GLMN, GLS2, GLTPD2, GLYAT, GNA15, GNG8, GNPDA2, GOLGA5, GOLGB1, GON7, GORAB, GPA33, GPALPP1, GPATCH8, GPC4,
GPD1, GPI, GPR161, GPR61, GRK3, GRPEL2, GSAP, GSDMA, GSTA5, GSTA7P, GSTP1, GTPBP10, GTPBP3, GUCA1A, GUCY1A1, GUCY2C, GZMA, H1-0, H2AC21, H2AP, H3C12, H3C6, H4C2, HACD1, HAPSTR1,
HARBI1, HBB, HCST, HDC, HDDC2, HDDC3, HDHD5, HEATR5A, HEATR6, HECTD3, HELZ, HEPHL1, HERC6, HHEX, HHLA1, HID1, HIF1AN, HIGD2B, HILPDA, HINT2, HIRIP3, HJV, HMG20A, HMGA1P7, HMGN4,
HMGXB4, HNRNPH2, HOMER1, HOXA10, HOXA10-HOXA9, HOXA3, HRH2, HSD17B11, HSD17B4, HSPA13, HSPB1, HSPE1, HSPE1-MOB4, HTR3C, HUWE1, HYCC1, HYKK, ICA1L, ICAM1, ICOSLG, IFFO1, IFIT5, IFNA14, IFNA5, IFT22,
IFT38, IFT43, IGF2BP3, IGFL1, IL17RA, IL1A, IL22, IL24, IL27, IL27RA, IL2RA, IL2RB, IL3RA, IL6ST, ILF3, ING4, INKA1, INO80B, INO80B-WBP1, INO80C, INO80E, INTS2, INTS4, INTS4P1, IPO4,
IPO8, IQCB1, IQCC, IQCH, IQCJ, IQCJ-SCHIP1, IRAK1BP1, IREB2, ITGAM, ITGB3, ITGB7, ITIH2, ITSN2, JAK3, JARID2, JMJD1C, JOSD1, JPH4, KATNAL1, KCNG4, KCNH2, KCNH8, KCNJ10, KCNK6, KCNMB2,
KCTD20, KCTD4, KCTD7, KDELR1, KDM4D, KDM5B, KGD4, KHDC1, KHDC4, KIAA0319L, KIAA0408, KIAA0586, KIAA0930, KIAA1143, KIAA1328, KIF15, KLC1, KLHL20, KLHL7, KLHL8, KLK1, KLK10, KLK14, KLK3, KLK4,
KLRF1, KNL1, KNOP1, KPNB1, KRT19P2, KRT37, KRTAP10-3, KRTAP12-1, KRTAP13-1, KRTAP13-4, KRTAP15-1, KRTAP19-4, KRTAP19-5, KRTAP19-8, KRTAP20-1, KRTAP20-3, KRTAP21-2, KRTAP21-3, KRTAP23-1, KRTAP27-1, KRTAP6-1, KRTAP8-1, L2HGDH, LACTB2, LAIR2,
LALBA, LAMB4, LAMTOR5, LBP, LCA5, LCA5L, LCE1C, LCE3D, LCORL, LCP1, LDHA, LENG8, LGALS8, LGALS8-AS1, LGMN, LHFPL6, LIF, LIG1, LILRA1, LILRA4, LILRA5, LINC00161, LINC00254, LINC00326, LINC00482,
LINC00526, LINC01138, LINC01235, LINC01512, LINC01549, LINC01553, LINC01558, LINC01588, LINC01630, LINC01816, LINC02913, LINC02914, LINC03042, LINC03147, LIPH, LIPK, LIPT1, LKAAEAR1, LMO1, LMTK2, LOC100009676, LOC100128398, LOC100128682, LOC100129361, LOC100130557,
LOC100130581, LOC100130673, LOC100134713, LOC100190940, LOC100287177, LOC100287792, LOC100288123, LOC100288346, LOC100288846, LOC100289361, LOC100289561, LOC100499484, LOC100500773, LOC100505545, LOC100505619, LOC100505782, LOC100505795, LOC100506013, LOC100506068, LOC100506172, LOC100506385, LOC100506428, LOC100506599, LOC100507003, LOC100507156,
LOC100507246, LOC100507401, LOC100507489, LOC100507557, LOC100507588, LOC100507629, LOC100507634, LOC100616668, LOC100630923, LOC100652759, LOC100859930, LOC144481, LOC144486, LOC145783, LOC147727, LOC147804, LOC149086, LOC149950, LOC151174, LOC151300, LOC151658, LOC152217, LOC152742, LOC1720, LOC254099,
LOC283089, LOC283104, LOC284440, LOC284801, LOC285456, LOC286367, LOC339290, LOC388276, LOC400027, LOC400620, LOC400891, LOC441455, LOC641467, LOC643387, LOC643406, LOC643802, LOC646324, LOC646498, LOC646903, LOC648691, LOC728066, LOC728084, LOC728752, LOC729041, LOC729852,
LOC730227, LOC84989, LPAR5, LRCH3, LRIG2, LRP6, LRRC17, LRRC37A5P, LRRC40, LRRC8B, LRRD1, LRRN1, LRRN4, LRRTM2, LSP1, LY6E, LY6E-DT, LY6G6C, LY9, LYAR, LYPD3, LYSMD2, LZTR1, MACF1, MAD2L2,
MAGED2, MAJIN, MAK, MAL, MALSU1, MAMLD1, MANBA, MANSC1, MAP3K6, MARCO, MARS2, MAST1, MASTL, MAT2B, MB, MC2R, MCEMP1, MCFD2, MCRIP2, MDFI, MDH1, MDH2, MDN1, MED14, MED19,
MED29, MEGF8, MEIS3, MEPCE, METTL4, METTL8, MFGE8, MFRP, MGST1, MGST2, MICOS10, MICOS10-NBL1, MIP, MIR105-1, MIR1181, MIR122, MIR1243, MIR1253, MIR1281, MIR1324, MIR137, MIR153-1, MIR218-1, MIR299, MIR31,
MIR3189, MIR3190, MIR3191, MIR320A, MIR320B1, MIR323A, MIR330, MIR345, MIR3591, MIR3609, MIR3613, MIR3616, MIR3648-1, MIR3687, MIR3690, MIR378D2, MIR3912, MIR424, MIR4258, MIR4268, MIR4269, MIR4303, MIR4314, MIR4330, MIR4422,
MIR4432, MIR4461, MIR4464, MIR4505, MIR4519, MIR4524A, MIR4651, MIR4674, MIR4733, MIR4734, MIR4735, MIR4767, MIR4772, MIR4788, MIR4799, MIR4802, MIR492, MIR495, MIR503HG, MIR512-1, MIR512-2, MIR516B1, MIR518A1, MIR518A2, MIR518C,
MIR520A, MIR548W, MIR592, MIR599, MIR648, MIR653, MIR663A, MIR758, MIR760, MIR874, MIR875, MIR940, MITD1, MKLN1, MLLT10P1, MMP10, MMP19, MMP7, MMRN1, MNAT1, MND1, MOB2, MOB3C, MORC3, MPC1,
MPDU1, MPEG1, MPP7, MPV17, MPV17L2, MPZL3, MRC2, MRFAP1, MRNIP, MRPL13, MRPL20, MRPL30, MRPL33, MRPL34, MRPL51, MRPL57, MRPS18A, MRPS33, MRS2, MS4A8, MSH2, MSMB, MSN, MST1L, MTBP,
MTCP1, MTF2, MTFP1, MTIF3, MTMR11, MTRR, MTX3, MUC20, MVD, MX1, MXD1, MYH10, MYH11, MYL1, MYL7, MYNN, MYO15B, MYO1B, MYOC, MYORG, MYOZ1, MYPN, NAA15, NAA38, NAF1,
NANP, NAPEPLD, NARF, NASP, NAT8B, NBPF1, NBPF3, NCBP1, NCBP2, NCDN, NCLN, NCOA2, NDC1, NDC80, NDFIP2, NDUFAF5, NDUFB11, NDUFB2, NEDD9, NEGR1, NEK8, NEK9, NEMF, NETO1, NEURL3,
NFE2, NFX1, NHSL1-AS1, NIBAN1, NIFK, NINJ2, NKAPD1, NLRP9, NME6, NMNAT1, NMRK2, NMS, NOL9, NOP53, NOTCH2NLA, NPHP3, NPHP3-ACAD11, NPHP3-AS1, NPPB, NPRL2, NPW, NR1I3, NR4A1, NR4A2, NR5A2,
NRIP3, NT5C2, NTF4, NTN3, NTNG1, NUDT19, NUDT9, NUFIP1, NUMB, NUP205, NWD1, NXNL1, NYAP2, OAF, OASL, OAZ2, OCIAD1, OCRL, OGDH, OGT, OPLAH, OPN1LW, OR10A7, OR10J1, OR10T2,
OR13H1, OR13J1, OR1C1, OR1S2, OR2A5, OR2W1, OR4B1, OR52B2, OR52E4, OR56A5, OR5AN1, OR5K2, OR5P2, OR6B1, OR6C70, OR6C76, OR6X1, OR7C1, OR7G3, OR8D2, OR8U1, OR8U8, OS9, OSGIN2, OSTC,
OTULIN, OTX1, OXCT1, P2RX5, P2RX5-TAX1BP3, P2RX6P, P2RY10, P2RY8, P3H4, P4HB, PAFAH1B1, PAGR1, PAIP1, PANK2, PAQR3, PARD6A, PARD6B, PATE3, PATL1, PAXX, PBLD, PCDH20, PCDHA1, PCDHB14, PCDHB5,
PCDHGA10, PCDHGC3, PCED1A, PCLAF, PCNX4, PCOTH, PDC, PDCD1LG2, PDCD2, PDCD4, PDE12, PDE1B, PDE4C, PDE6D, PDK3, PDXK, PDZD2, PELP1, PFDN1, PGBD1, PGGT1B, PGP, PGRMC2, PHAX, PHF20L1,
PHF5A, PHIP, PHLDA1, PHOSPHO1, PHOSPHO2, PHOSPHO2-KLHL23, PHTF2, PIANP, PIBF1, PIERCE1, PIGH, PIGO, PIH1D2, PIK3AP1, PIK3IP1, PIK3R2, PIK3R5, PIN1, PIP, PIP5K1A, PIR, PISD, PIWIL3, PKDREJ, PLA1A,
PLA2G1B, PLAAT5, PLAT, PLAUR, PLCB4, PLCXD1, PLCXD3, PLEKHA8P1, PLEKHB1, PLEKHF2, PLEKHG2, PLEKHJ1, PLEKHM3, PLPP5, PLS1, PLTP, PM20D2, PMF1, PMF1-BGLAP, PODN, POLR2H, POLR2I, POLR2K, POLR3C, POLR3D,
POLR3E, POT1, PPARGC1B, PPHLN1, PPIF, PPIL6, PPP1R12A, PPP1R12C, PPP1R14B, PPP1R2, PPP1R2C, PPP1R8, PPP2R3C, PPP3R2, PPP4R3B, PRAME, PRDM1, PRDM2, PRDM4, PRELID1, PRG2, PRG4, PRKAB2, PRKCG, PRMT7,
PROCR, PRODH, PRORP, PROX1, PRPS2, PRR11, PRR19, PRRG4, PRRT3, PRSS57, PSAP, PSENEN, PSMA3-AS1, PSMA5, PSMB6, PSMC3IP, PSMD1, PSMD5, PSME1, PSME3, PSMG1, PSORS1C2, PSPC1, PTBP1, PTCH2,
PTCHD3, PTGER1, PTPN11, PUDP, PVT1, PXT1, PYCARD, PYGL, RAB12, RAB27A, RAB27B, RAB3GAP1, RAB42, RAB6D, RABGEF1, RAD23A, RAD52, RAG2, RANGRF, RAPGEF6, RASAL3, RASGEF1B, RASGEF1C, RASL10B, RASSF2,
RBAK, RBAK-RBAKDN, RBBP6, RBM10, RBM11, RBM12, RBM27, RBM4, RBPMS2, RDH13, RDH16, REC114, RELB, RELL1, REPS1, REX1BD, RFLNA, RFTN1, RFTN2, RGL1, RGS14, RHBDD3, RHBDF2, RHOBTB3, RHOH,
RHPN1, RHPN1-AS1, RIMKLA, RIN2, RIPOR1, RNASE1, RNASE4, RNASE6, RNASE9, RNF115, RNF121, RNF146, RNF216, RNF224, RNF25, RNFT1, RNGTT, ROPN1L, RP1, RPAP2, RPE65, RPGR, RPL13, RPL18, RPL21P44,
RPL22, RPL29P2, RPL31P11, RPL34, RPL36, RPL37A, RPL39, RPL4, RPL6, RPL7L1, RPS14, RPS25, RPS27L, RPS3, RPS4X, RPS4Y1, RPS6KA2, RPS6KB1, RPS6KC1, RREB1, RRN3, RRP15, RSBN1, RSPH4A, RTL8C,
RTN1, RTN2, RTN4R, RTP3, RTRAF, RUBCNL, RUSF1, S100A12, S1PR2, S1PR4, SAC3D1, SASS6, SAXO5, SCAF11, SCARB1, SCARNA10, SCD, SCD5, SCGB1A1, SCGB1D4, SCN2B, SCN7A, SCNN1B, SCP2, SCRG1,
SCRN3, SDF2L1, SDHC, SEC24A, SELENOF, SELENOM, SEM1, SEMA3A, SEMA4B, SEMA6C, SEPTIN12, SEPTIN3, SERPINB2, SERPINI1, SESN3, SETBP1, SETD4, SEZ6L2, SF3A2, SF3B1, SFPQ, SFT2D3, SGCG, SGK2, SGK3,
SGSM3, SH3BP1, SHISA7, SHROOM3, SIGLEC10, SIGLEC17P, SIRPB2, SIX5, SKA2, SLC12A1, SLC12A4, SLC12A7, SLC13A2, SLC14A2, SLC16A2, SLC16A3, SLC17A2, SLC17A6, SLC17A8, SLC18B1, SLC19A2, SLC1A7, SLC20A1, SLC25A18, SLC25A24,
SLC25A30, SLC26A3, SLC29A1, SLC2A2, SLC30A4, SLC30A6, SLC30A9, SLC31A2, SLC33A1, SLC35A2, SLC35E4, SLC35F5, SLC35G2, SLC37A4, SLC38A1, SLC39A14, SLC39A3, SLC41A1, SLC41A2, SLC43A1, SLC44A1, SLC4A11, SLC52A3, SLC5A2, SLC5A5,
SLC60A2, SLC6A6, SLC7A6OS, SLC8B1, SLC9A6, SLC9A7, SLC9B1, SLCO1C1, SLCO2B1, SLF2, SLFN11, SLFN14, SLIT2-IT1, SMAD3, SMAP1, SMCO2, SMIM11, SMIM8, SMOX, SMPDL3B, SNAI3, SNAI3-AS1, SNCA, SNHG15, SNHG6,
SNORA16A, SNORA24, SNORA30, SNORD114-12, SNORD114-13, SNORD114-21, SNORD114-26, SNORD26, SNORD27, SNORD32A, SNORD43, SNRNP35, SNRNP40, SNRPD2P2, SNURF, SNX14, SNX15, SNX16, SNX29, SNX6, SOD2, SON, SORL1, SOWAHD, SP110,
SPACA9, SPAG1, SPAG5, SPAG5-AS1, SPANXN5, SPARCL1, SPATA31F1, SPEF2, SPHK2, SPIN4, SPINK13, SPINK2, SPINK6, SPINK8, SPINT2, SPINT4, SPOCD1, SPRR1B, SPRYD7, SPTLC2, SPZ1, SQOR, SRCAP, SRD5A3, SREBF1,
SRPK2, SRSF11, SRSF8, SRY, SS18, SSBP1, SSC4D, SSR4P1, SSX1, ST3GAL2, ST6GALNAC2, ST6GALNAC4, ST8SIA4, STAG3L4, STAMBPL1, STAR, STARD13, STK11, STK31, STK32B, STK33, STK36, STK38L, STMP1, STOML3,
STRADA, STRAP, STRIP1, STRN4, STX6, STXBP3, STYK1, STYX, STYXL1, SUCLG1, SUGT1P3, SULF2, SULT2A1, SUPT7L, SUSD4, SV2A, SYCN, SYNE2, SYNGR1, SYTL4, TAB1, TAF12, TAF15, TAF1A, TAFA2,
TANC1, TANGO2, TBC1D13, TBC1D14, TBC1D19, TBC1D2, TBC1D25, TBCB, TBL1X, TCAM1P, TCEAL5, TCF12, TEC, TEDDM1, TEK, TENT4B, TERC, TET1, TEX9, TFG, TFIP11, TFPI, TG, THRA, THYN1,
TIGD2, TIMM10B, TIMM8B, TIMM9, TIMP3, TINF2, TIPARP-AS1, TLE2, TLN1, TLR10, TM2D3, TM4SF5, TM9SF2, TMCC2, TMED11P, TMEM100, TMEM101, TMEM145, TMEM147, TMEM14EP, TMEM150A, TMEM184B, TMEM184C, TMEM191A, TMEM198,
TMEM208, TMEM213, TMEM216, TMEM219, TMEM231, TMEM263, TMEM41A, TMEM60, TMEM63A, TMEM63C, TMOD2, TMPRSS11BNL, TMPRSS11D, TMPRSS11F, TMPRSS9, TMSB4Y, TMT1B, TMX2, TMX2-CTNND1, TNFAIP2, TNFAIP3, TNFRSF10D, TNFRSF25, TNFRSF8, TNFSF12,
TNFSF12-TNFSF13, TNIK, TNNT1, TNNT2, TNS1, TNS2, TOB1, TOMM22, TOP2A, TP53INP1, TP63, TPGS1, TPGS2, TPRKB, TRADD, TRAF1, TRAPPC2, TRAPPC4, TRAPPC6A, TRAPPC6B, TREH, TRIAP1, TRIM14, TRIM24, TRIM42,
TRIM63, TRMT1, TRMT10C, TRMT44, TRMU, TRO, TRPC2, TRPM4, TRPV3, TSC22D3, TSEN15, TSKU, TSLIG3A, TSPAN1, TSPAN8, TSPAN9, TSPYL1, TSPYL2, TSPYL3, TSR2, TSTD2, TTC21B, TTC38, TTC39B, TTC8,
TTLL1, TTLL10, TTLL4, TTN, TTTY14, TTTY16, TUB, TUBA4A, TUBA8, TUBB4A, TUBD1, TUT1, TWSG1, TXLNGY, TXN, TXNDC12, TXNDC8, TYK2, U2SURP, UBAC2, UBALD2, UBE2G1, UBE2I, UBE2L3, UBE2Q1,
UBE2T, UBE2V1, UBE3B, UBL5, UBP1, UBQLN3, UBR7, UEVLD, UFD1, UGDH, UHRF1, UMODL1-AS1, UNC13B, UNC93A, UPRT, UQCR10, USP1, USP18, USP24, USP43, USPL1, UTY, VAMP4, VAMP5, VASP,
VAT1, VEGFD, VIM, VNN1, VNN3P, VPS13C, VPS37D, VPS72, VPS9D1, VRK3, VSIG10, VTRNA1-1, WARS1, WDPCP, WDR11, WDR13, WDR17, WDR25, WDR35, WDR36, WDR4, WDR54, WDR55, WDR76, WDR86,
WFDC6, WHAMMP3, WIPI2, WNT2B, WNT5B, WWOX, XAGE3, XDH, XKRX, XRCC1, XRN2, XYLT1, YME1L1, YPEL2, YTHDF2, ZBTB14, ZBTB45, ZBTB49, ZC3H14, ZCCHC18, ZCRB1, ZCWPW1, ZDHHC4, ZFHX2, ZFP1,
ZFP30, ZFP90, ZFY, ZFYVE16, ZKSCAN7, ZMYM6, ZNF140, ZNF142, ZNF169, ZNF202, ZNF223, ZNF230, ZNF264, ZNF271P, ZNF276, ZNF30, ZNF302, ZNF331, ZNF343, ZNF391, ZNF408, ZNF419, ZNF420, ZNF461, ZNF462,
ZNF468, ZNF491, ZNF501, ZNF502, ZNF525, ZNF541, ZNF559, ZNF559-ZNF177, ZNF566, ZNF576, ZNF583, ZNF585A, ZNF589, ZNF593, ZNF599, ZNF606, ZNF610, ZNF615, ZNF619, ZNF622, ZNF629, ZNF630, ZNF649, ZNF660, ZNF683,
ZNF69, ZNF705A, ZNF738, ZNF74, ZNF747, ZNF761, ZNF77, ZNF772, ZNF777, ZNF780A, ZNF788P, ZNF792, ZNF808, ZNF823, ZNF836, ZNF847P, ZNF875, ZNF878, ZNRF2P1, ZP2, ZPBP, ZPR1, ZSCAN22, ZSCAN25

Set: H3K27me3 T-cell acute lymphoblastic leukemia hg19
